Set: cyp24a1
Species: Homo sapiens
Database: Harmonizome dataset GeneRIF Biological Term Annotations
Description: cytochrome P450, family 24, subfamily A, polypeptide 1. This gene encodes a member of the cytochrome P450 superfamily of enzymes. The cytochrome P450 proteins are monooxygenases which catalyze many reactions involved in drug metabolism and synthesis of cholesterol, steroids and other lipids. This mitochondrial protein initiates the degradation of 1,25-dihydroxyvitamin D3, the physiologically active form of vitamin D3, by hydroxylation of the side chain. In regulating the level of vitamin D3, this enzyme plays a role in calcium homeostasis and the vitamin D endocrine system. Alternatively spliced transcript variants encoding different isoforms have been found for this gene. [provided by RefSeq, Jul 2008] (NCBI Entrez Gene Database, 1591)
Set type: biological term
Association: gene-biological term associations from literature-supported statements describing functions of genes
Measurement: association by literature curation

Genes (13):
BRAF, CAMP, CYP24A1, CYP27B1, CYP2R1, ERG, GC, KCNH1, PRL, PRMT5, RXRA, TMPRSS2, VDR
